Organism: Homo sapiens
Source: miEAA, miRTarBase mature

microRNAs (101):
hsa-miR-7160-5p, hsa-miR-92a-2-5p, hsa-miR-4728-5p, hsa-miR-3689d, hsa-miR-383-3p, hsa-miR-365b-5p, hsa-miR-4683, hsa-miR-665, hsa-miR-541-3p, hsa-miR-26b-5p, hsa-miR-4282, hsa-miR-5690, hsa-miR-589-5p, hsa-miR-4649-3p, hsa-miR-6849-3p, hsa-miR-6780a-5p, hsa-miR-186-5p, hsa-miR-3128, hsa-miR-221-5p, hsa-miR-4478, hsa-miR-365a-5p, hsa-miR-30b-3p, hsa-miR-3199, hsa-miR-196a-3p, hsa-miR-4695-5p,
hsa-miR-8052, hsa-miR-1273h-5p, hsa-miR-508-5p, hsa-miR-6851-5p, hsa-miR-4635, hsa-miR-5186, hsa-miR-6769b-5p, hsa-miR-3122, hsa-miR-3929, hsa-miR-6883-5p, hsa-miR-6852-5p, hsa-miR-4284, hsa-miR-6512-3p, hsa-miR-935, hsa-miR-485-5p, hsa-miR-92b-3p, hsa-miR-6788-5p, hsa-miR-450a-1-3p, hsa-miR-32-5p, hsa-miR-3689a-3p, hsa-miR-6499-3p, hsa-miR-6840-3p, hsa-miR-149-3p, hsa-miR-589-3p, hsa-miR-6808-5p,
hsa-miR-6513-5p, hsa-miR-6893-5p, hsa-miR-2114-5p, hsa-miR-3689b-3p, hsa-miR-6884-5p, hsa-miR-30c-5p, hsa-miR-6516-5p, hsa-miR-24-3p, hsa-miR-30c-1-3p, hsa-miR-6783-3p, hsa-miR-5588-3p, hsa-miR-887-5p, hsa-miR-1827, hsa-miR-6880-5p, hsa-miR-654-5p, hsa-miR-500a-3p, hsa-miR-25-3p, hsa-miR-6742-3p, hsa-miR-510-5p, hsa-miR-939-3p, hsa-miR-8073, hsa-miR-4722-5p, hsa-miR-30c-2-3p, hsa-miR-6799-5p, hsa-miR-363-3p,
hsa-miR-4433a-3p, hsa-miR-6134, hsa-miR-940, hsa-miR-1270, hsa-miR-6804-3p, hsa-miR-3689c, hsa-miR-767-5p, hsa-miR-367-3p, hsa-miR-7106-5p, hsa-miR-3664-3p, hsa-miR-3913-5p, hsa-miR-197-3p, hsa-miR-92a-3p, hsa-miR-620, hsa-miR-455-3p, hsa-miR-20b-3p, hsa-miR-744-5p, hsa-miR-6779-5p, hsa-miR-1343-3p, hsa-miR-4768-3p, hsa-miR-7977, hsa-miR-6720-5p, hsa-miR-6769a-5p, hsa-miR-512-5p, hsa-miR-766-3p,
hsa-miR-6785-5p

microRNA set: MRPS16
